Organism: Rattus norvegicus
Source: Gene Ontology annotations
Aspect: biological process
Evidence codes: IBA biological aspect of ancestor; IEA electronic annotation; IMP mutant phenotype; ISO sequence orthology; ISS sequence or structural similarity

Genes annotated directly (7):
- Msn (moesin): involved in, ISS; ISO
- Rc3h1 (ring finger and CCCH-type domains 1): acts upstream of or within, ISO | involved in, IEA
- Tnfrsf4 (TNF receptor superfamily member 4): involved in, IMP PMID:2828930
- Rc3h2 (ring finger and CCCH-type domains 2): acts upstream of or within, ISO | involved in, IEA
- Tnfsf4 (TNF superfamily member 4): involved in, IMP PMID:10772947
- Ebi3 (Epstein-Barr virus induced 3): involved in, IBA; IEA; ISO
- Lmbr1l (limb development membrane protein 1-like): involved in, IEA; ISO

Genes annotated directly: acts upstream of or within, ISO (20):
Armc5, Ccnd3, Cd151, Crip3, Cxcl12, Cxcr4, Dock2, Fkbp1a, Fkbp1b, Il23a, Lipa, Malt1, Muc19, Ncstn, P2rx7, Prdx2, Psmb10, Ptprc, Ripk2, Zbtb32

Genes annotated directly: involved in, ISO (6):
- Cd70 (Cd70 molecule)
- Gja1 (gap junction protein, alpha 1)
- Slfn2 (schlafen family member 2)
- Rasgrp1 (RAS guanyl releasing protein 1)
- Ctps1 (CTP synthase 1)
- Washc1 (WASH complex subunit 1)

Further genes annotated to more specific terms (21):
Abl1, Alkbh5, Bax, Cd209d, Cd86, Dock8, Elf4, Ephb6, Fyn, Il15, Itgad, Itgal, Itgam, Itgb2, Myc, Rps6, Satb1, Slc11a1, Tnfsf18, Tp53, Wnt4

GO term: T cell proliferation
The expansion of a T cell population by cell division. Follows T cell activation.
Identifier: GO:0042098
Synonyms: T lymphocyte proliferation; T-cell proliferation; T-lymphocyte proliferation
Parent terms: is a T cell activation; is a lymphocyte proliferation
Child terms with annotated genes: T cell homeostatic proliferation (1); T cell proliferation involved in immune response (6); immature T cell proliferation (2); gamma-delta T cell proliferation (1); alpha-beta T cell proliferation (4); activated T cell proliferation (8); memory T cell proliferation (1)
